Disease: peroxisome biogenesis disorder 5B
Species: Rattus norvegicus
Database: Alliance of Genome Resources disease annotations
Description: A peroxisomal biogenesis disorder that is characterized by the overlapping phenotypes of neonatal adrenoleukodystrophy and infantile Refsum disease and that has material basis in homozygous or compound heterozygous mutation in the PEX2 gene on chromosome 8q21.
Identifier: DOID:0081434
Synonyms: PBD5B
Parent terms: is a autosomal recessive disease; is a peroxisomal biogenesis disorder
Evidence codes: IEA electronic annotation

Associated genes (1):
- Pex2 (peroxisomal biogenesis factor 2): implicated via orthology, IEA based on PEX2 (Hsa)
